# guanosine-3',5'-bis(diphosphate) 3'-diphosphatase activity

Organism: Canis lupus familiaris
Source: Gene Ontology annotations
Aspect: molecular function
Evidence codes: IBA biological aspect of ancestor; IEA electronic annotation

Catalysis of the reaction: guanosine 3',5'-bis(diphosphate) + H2O = diphosphate + GDP + H+.

Genes annotated directly (1):
- HDDC3 (HD domain containing 3): enables, IEA; IBA

Identifier: GO:0008893
Synonyms: guanosine-3',5'-bis(diphosphate) 3'-diphosphohydrolase activity; guanosine-3',5'-bis(diphosphate) 3'-pyrophosphohydrolase activity
Parent terms: is a diphosphoric monoester hydrolase activity
